# hereditary pyropoikilocytosis

Organism: Caenorhabditis elegans
Source: Alliance of Genome Resources disease annotations
Evidence codes: IEA electronic annotation

A hemolytic anemia characterized by microspherocytosis, poikilocytosis, and an unusual thermal sensitivity of red cells that has material basis in mutation in the alpha-spectrin or the beta-spectrin gene.

Associated genes (1):
- spc-1 (Spectrin alpha chain): implicated via orthology, IEA based on SPTA1 (Hsa)

Identifier: DOID:0061026
Synonyms: HPP
Parent terms: is a autosomal recessive disease; is a hereditary elliptocytosis
